Organism: Mus musculus
Source: miEAA, GO Annotations indirect mature

microRNAs (6):
mmu-miR-5113, mmu-miR-149-5p, mmu-miR-190a-5p, mmu-miR-871-5p, mmu-miR-9-5p, mmu-miR-703

microRNA set: zinc ion import into Golgi lumen (GO:1904257)
